Organism: Danio rerio
Source: FishEnrichr library Anatomy GeneRIF Predicted zscore
Set type: genes predicted for the term from their co-expression with genes already linked to it

Genes (24):
- tph2 (tryptophan hydroxylase 2 (tryptophan 5-monooxygenase))
- appb (amyloid beta precursor protein b)
- elovl4b (ELOVL fatty acid elongase 4b)
- bhlhe22 (basic helix-loop-helix family, member e22)
- opn1sw2 (opsin 1 (cone pigments), short-wave-sensitive 2)
- prom1b (prominin 1 b)
- nr2e3 (nuclear receptor subfamily 2, group E, member 3)
- crhb (corticotropin releasing hormone b)
- appa (amyloid beta precursor protein a)
- gjd2b (gap junction protein delta 2b)
- kera (keratocan)
- unc119a1 (unc-119 lipid binding chaperone a1)
- guca1c (guanylate cyclase activator 1C)
- rho (rhodopsin)
- stmn2b (stathmin 2b)
- inaa (internexin neuronal intermediate filament protein, alpha a)
- ndrg4 (NDRG family member 4)
- bsx (brain specific homeobox)
- crb1 (crumbs cell polarity complex component 1)
- six3b (SIX homeobox 3b)
- gnb5b (G protein subunit beta 5b)
- gnat2 (G protein subunit alpha transducin 2)
- fez1 (fasciculation and elongation protein zeta 1 (zygin I))
- ndrg1b (N-myc downstream regulated 1b)

Gene list: epiphysis
